regulation of hormone secretion (GO:0046883)
Mus musculus, miEAA, GO Annotations indirect mature

microRNAs (6):
mmu-miR-544-3p, mmu-miR-1195, mmu-miR-1199-5p, mmu-miR-24-3p, mmu-miR-1954, mmu-miR-3089-5p
